microRNA set: hedgehog family protein binding (GO:0097108)
Species: Mus musculus
Database: miEAA, GO Annotations indirect mature

microRNAs (6):
mmu-miR-181a-5p, mmu-miR-190a-5p, mmu-miR-206-3p, mmu-miR-425-5p, mmu-miR-758-3p, mmu-miR-9-5p
